Gene set: regulation of mitotic spindle organization
Species: Homo sapiens
Database: Harmonizome dataset GO Biological Process Annotations 2025
Description: Any process that modulates the rate, frequency or extent of the assembly, arrangement of constituent parts, or disassembly of the microtubule spindle during a mitotic cell cycle. (Gene Ontology, GO_0060236)
Link: http://amigo.geneontology.org/amigo/term/GO:0060236
Set type: biological process
Association: gene-biological process associations from curated gene annotations
Measurement: association by literature curation

Genes (42):
- ANKRD53 (ankyrin repeat domain 53)
- BORA (BORA aurora kinase A activator)
- CCSAP (centriole, cilia and spindle associated protein)
- CEP97 (centrosomal protein 97)
- CHMP1A (charged multivesicular body protein 1A)
- CHMP1B (charged multivesicular body protein 1B)
- CHMP2A (charged multivesicular body protein 2A)
- CHMP2B (charged multivesicular body protein 2B)
- CHMP4B (charged multivesicular body protein 4B)
- CHMP4C (charged multivesicular body protein 4C)
- CHMP5 (charged multivesicular body protein 5)
- CHMP6 (charged multivesicular body protein 6)
- CHMP7 (charged multivesicular body protein 7)
- CLTC (clathrin heavy chain)
- CPAP (centrosome assembly and centriole elongation protein)
- DCTN1 (dynactin subunit 1)
- DYNC1H1 (dynein cytoplasmic 1 heavy chain 1)
- EML3 (EMAP like 3)
- FSD1 (fibronectin type III and SPRY domain containing 1)
- GNAI1 (G protein subunit alpha i1)
- GPSM2 (G protein signaling modulator 2)
- HNRNPU (heterogeneous nuclear ribonucleoprotein U)
- HSPA1A (heat shock protein family A (Hsp70) member 1A)
- HSPA1B (heat shock protein family A (Hsp70) member 1B)
- MAP9 (microtubule associated protein 9)
- NUMA1 (nuclear mitotic apparatus protein 1)
- NUP62 (nucleoporin 62)
- PARP3 (poly(ADP-ribose) polymerase family member 3)
- PDCD6IP (programmed cell death 6 interacting protein)
- PLK1 (polo like kinase 1)
- PSRC1 (proline and serine rich coiled-coil 1)
- RCC1 (regulator of chromosome condensation 1)
- RIPOR2 (RHO family interacting cell polarization regulator 2)
- RNASE7 (ribonuclease A family member 7)
- RNF103-CHMP3 (RNF103-CHMP3 readthrough)
- SASS6 (SAS-6 centriolar assembly protein)
- STIL (STIL centriolar assembly protein)
- TACC3 (transforming acidic coiled-coil containing protein 3)
- TPR (translocated promoter region, nuclear basket protein)
- TPX2 (TPX2 microtubule nucleation factor)
- VPS4B (vacuolar protein sorting 4 homolog B)
- VTA1 (vesicle trafficking 1)
